Organism: Drosophila melanogaster
Source: Gene Ontology annotations
Aspect: biological process
Evidence codes: IBA biological aspect of ancestor; IC inferred by curator; IDA direct assay; IEA electronic annotation; IMP mutant phenotype; ISS sequence or structural similarity

Genes annotated directly (11):
- aurB (aurora B): involved in, IMP PMID:11266459
- ball (ballchen): involved in, IDA PMID:15078818
- CG5339 (uncharacterized protein): involved in, IC PMID:40451431
- Haspin (haspin): involved in, IMP PMID:32750047
- JIL-1 (JIL-1 kinase): involved in, IDA PMID:10445035; IMP PMID:11371341
- puf (puffyeye): involved in, IMP PMID:24173801; IEA
- Sirt2 (Sirtuin 2): involved in, IEA
- Stt3A (Catalytic subunit 3A of the oligosaccharyltransferase complex): involved in, IBA
- Stt3B (Catalytic subunit 3B of the oligosaccharyltransferase complex): involved in, ISS; IBA
- tefu (telomere fusion): involved in, IDA PMID:24352200
- Tlk (Tousled-like kinase): involved in, IMP PMID:14561777

Further genes annotated to more specific terms (290):
abo, ago, alien, Aos1, APC10, APC4, APC7, APP-BP1, ari-1, ari-2, Atg7, ben, bon, Bre1, Bruce, Cand1, Cbl, Cdc16, Cdc23, Cdc27, cerv, CG10254, CG10646, CG10761, CG10862,
CG10916, CG11414, CG11658, CG11700, CG11777, CG12099, CG12362, CG12477, CG12725, CG1317, CG13344, CG13442, CG13481, CG14142, CG14322, CG14435, CG14646, CG14739, CG14983, CG15097, CG16781, CG17019, CG17030, CG17329, CG17717,
CG17721, CG17754, CG17991, CG1812, CG2218, CG2224, CG2574, CG2681, CG2924, CG31807, CG32110, CG32847, CG33144, CG33552, CG3356, CG33981, CG34308, CG3473, CG40045, CG4080, CG42299, CG42300, CG42784, CG4325, CG4502,
CG4968, CG5087, CG5111, CG5334, CG5347, CG5440, CG5555, CG5823, CG5961, CG6325, CG6966, CG7220, CG7275, CG7332, CG7376, CG7656, CG7694, CG7747, CG8141, CG8188, CG9014, CG9426, CG9855, Cnot4, CSN1a,
CSN1b, CSN3, CSN4, CSN5, CSN6, CSN7, CSN8, ctrip, Ctu1, Ctu2, Cul1, Cul2, Cul3, Cul4, Cul5, Cul6, CYLD, dbo, DCAF12, Ddrgk1, Den1, dgrn, Diap1, Diap2, dnr1,
dor, Dora, DUBAI, dx, ec, eff, elgi, faf, Fancl, Fbw5, Fbxl4, Fbxl7, Fem-1, Fsn, fzr, fzy, gcl, gol, gzl, Hakai, Hecw, HERC2, Herc4, hiw, HUWE1,
hyd, ida, Iru, Josd, klhl10, KLHL18, Kpc1, l(2)dtl, l(3)73Ah, lmgA, Ltn1, LUBEL, lwr, Lztr1, mahj, mei-P26, mib1, mib2, Mkrn1, morgue, mr, Mrgn1, msl-2, Mul1, mura,
mus302, Nedd4, Nedd8, neur, nopo, not, Nse1, ntc, ohgt, pall, park, Pex10, Pex12, Pex2, pic, pira, Pli, POSH, Prp19, qjt, Rchy1, rdx, Rnf11, Rnf146, RNF220,
Roc1a, Roc1b, Roc2, roq, RpL40, RpS27A, SCCRO, Sce, scny, shtd, sina, sinah, sip3, Skp2, SkpA, SkpB, SkpC, SkpD, SkpE, SkpF, slmb, Smurf, snama, sordd1, sordd2,
sr, stc, STUB1, Su(dx), Su(var)2-10, Sumo, Taf1, tey, tn, tna, Topors, Traf6, trbd, Trc8, Trim9, Uba1, Uba2, Uba3, Uba4, Uba5, Ubc10, Ubc2, Ubc4, Ubc6, Ubc7,
Ubc84D, Ubc87F, UbcE2H, UbcE2M, Ube3a, Ube4A, Ube4B, Ubi-p5E, Ubi-p63E, Ubr1, Ubr3, Uch-L5, Uch-L5R, Uev1A, Ufc1, Ufd4, Ufl1, Ufm1, Ulp1, Urm1, Usp1, Usp10, Usp12-46, Usp14, Usp15-31,
Usp16-45, Usp2, Usp20-33, Usp30, Usp32, Usp39, Usp47, Usp5, Usp7, Usp8, velo, Vhl, vih, Vps11, Wdr24

GO term: post-translational protein modification
The process of covalently altering one or more amino acids in a protein after the protein has been completely translated and released from the ribosome.
Identifier: GO:0043687
Synonyms: post-translational amino acid modification; post-translational modification; posttranslational amino acid modification; posttranslational modification; posttranslational protein modification; PTM
Parent terms: is a protein modification process
Child terms with annotated genes: protein modification by small protein conjugation or removal (291)
